SJRH30
Homo sapiens, Harmonizome dataset COSMIC Cell Line Gene Mutation Profiles

disease: rhabdomyosarcoma (muscle primary) (Cell Line Ontology, CLO_0009030)

Set type: cell line
Association: gene-cell line associations by mutation of gene in cell line
Measurement: gene mutation by data aggregation

Genes (487):
A2M, AARS2, ABCA1, ABCA5, ABCA9, ABCC12, ACOD1, ACTA2, ADAMTS16, ADAMTSL2, ADGRL3, ADH4, AIMP2, AKAP12, ALOX15, ALOX15B, AMPD1, ANK1, ANKEF1, ANKRD11, ANKRD27, ANKRD44, ANKRD53, ANKS1B, AOC3,
APH1A, APOB, ARAP3, ARHGAP21, ARPP21, ARSL, ATAD3A, ATAD3B, ATG2A, ATM, ATP10D, ATP13A5, ATP1A2, ATXN7L2, AUTS2, BAG5, BAX, BIVM, BMP1, BMP7, BOLA3, BPTF, BRD4, BSG, BTBD16,
BTD, BTN3A3, BTNL2, BUD23, C1QTNF8, CABLES1, CACNA1F, CARD6, CCDC142, CCDC30, CCDC87, CCDC92, CD163L1, CD300LB, CD44, CD99L2, CDC14B, CDH22, CDH23, CDHR3, CELSR2, CENPF, CEP43, CEP63, CERKL,
CFAP70, CGNL1, CHD6, CHRM5, CHRNA7, CILK1, CIPC, CLTC, CLYBL, CNGB1, CNOT4, COBLL1, COPZ1, COX7A2L, CPAMD8, CR1, CRIPT, CSMD2, CSNK2A2, CTDSPL2, CYFIP2, D2HGDH, DCAF12L1, DCLK2, DCTN2,
DDX60L, DEFB118, DHX16, DLGAP4, DMAC2L, DNAH11, DNAH14, DNM1, DNMBP, DOCK8, DPH2, DRC7, DSC2, DUS4L, DUSP26, EARS2, EBLN2, ECE1, EDNRA, EEF1A2, EEF1G, EGR3, EGR4, EIF1, ELANE,
EMILIN3, ENDOV, EPB41L2, EPN3, ESYT2, ETNK1, EVPL, F5, FAM120C, FAM135B, FAM193B, FAM81B, FARP1, FASTKD1, FAT3, FAT4, FCHSD1, FCN2, FER1L6, FEZ2, FHOD1, FLG2, FLJ34521, FLNC, FLYWCH1,
FNDC3A, FNIP1, FOLH1B, FOLR3, FOXK2, FTMT, FUT1, GAB4, GABRA6, GABRD, GABRG2, GAMT, GARNL3, GATAD2A, GBA1LP, GC, GCNT2P1, GEMIN5, GIPC1, GNPAT, GOLGA6L2, GPR37, GPR61, GPR75, GRIN2D,
GRM8, GSDMA, HADHA, HECTD3, HECW1, HENMT1, HIVEP1, HLA-DRB1, HMBS, HOOK1, HOXC12, HRNR, HSF5, HYDIN, ICA1, IFNG, IFNLR1, IGSF11, IL16, IL7R, IMPG2, INO80, INPP5E, INPP5J, IRS1,
ITGAM, ITLN2, ITPR3, JAG1, JAK1, KAT2B, KCNH6, KCNK3, KIAA0319L, KIAA1328, KIAA1671, KIF16B, KIF5A, KLC1, KMT2D, KRT2, KRT74, KRTAP21-3, L3MBTL1, LAMA1, LAMC3, LAMP1, LCE2D, LGALS7, LIG1,
LILRB2, LIMS1, LIPN, LPIN3, LRRC75A, LRRC8E, LTBP1, LY6G6E, LYZL2, MACF1, MAG, MAGEA6, MANSC4, MAP3K21, MAPK9, MCF2L, MCF2L2, MCM3AP, MDC1, MDS2, MED6, MEFV, METTL27, MFAP3L, MGAM,
MINK1, MIR497HG, MLANA, MPL, MRPL37, MS4A12, MSR1, MTMR2, MTMR3, MUC5AC, MUC5B, MUCL3, MYBPH, MYH10, MYO1A, MYO3B, MYO7A, NAALADL1, NADK, NBEAL2, NCOA1, NECTIN2, NELL2, NFATC2, NINL,
NIPAL4, NKAP, NKRF, NLRP14, NOBOX, NPHP3, NPM3, NPY2R, NTNG2, NUDC, OAS2, OBSCN, OPLAH, OPN3, OR1S2, OR52D1, OR5AK2, OR5AP2, OR5D14, OR8H1, OR8U1, OR9A2, OR9G1, OTOG, OVGP1,
P2RY12, P2RY2, PACS2, PAPPA2, PARP8, PCDH1, PCDHA6, PCDHGB1, PDCD2, PDE4C, PDGFRA, PDGFRB, PER1, PEX16, PGAP6, PHYH, PIK3C2A, PIK3C2B, PIP5K1C, PKD2L2, PKHD1L1, PKP2, PLCB1, PLEC, PLXNA3,
PNPLA7, POLQ, POLR1B, POM121L12, PPIE, PPIL4, PPP1R13B, PPP1R21, PRB2, PRDM6, PRMT2, PRPS1L1, PRR12, PRSS2, PRSS38, PTPRF, PTTG2, PZP, QRICH2, RAD50, RANBP2, RAPGEF5, RARA, RC3H1, RC3H2,
RCOR3, RDH12, RDH13, RELN, RGPD4, RGS18, RIC3, RLIM, RNF133, RNF213, RPH3AL, RUBCN, SAMHD1, SCARF1, SCN11A, SCN8A, SCNN1A, SCUBE2, SEC14L4, SEC24B, SERPINB12, SESN3, SETX, SFSWAP, SH3TC1,
SHC1, SHCBP1L, SHISA9, SI, SIL1, SIX1, SLC12A5, SLC1A5, SLC25A23, SLC25A33, SLC27A3, SLC35C1, SLC41A3, SLC4A9, SLC5A8, SLC5A9, SLC6A16, SLC9D1, SLFN13, SLITRK4, SNTB1, SOBP, SP140L, SPAG9, SPATA31A6,
SPEN, SPTB, ST6GALNAC2, STAG2, STAG3L4, STK32B, STRBP, STRIP1, STYXL2, SULF1, SULT6B1, SUPT6H, SVEP1, TAAR6, TACC2, TADA2B, TANC1, TBC1D15, TBXA2R, TCAF1, TECPR1, TEKT1, TELO2, TENM2, TFAP2B,
THAP9, THSD7B, TICAM1, TJP1, TK1, TMC4, TMEM138, TMEM184A, TMEM59L, TNN, TNRC6C, TOP3A, TP53, TPST2, TPTE2, TREM2, TRHDE, TRIM32, TRIO, TROAP, TRPM7, TRRAP, TSHZ3, TSPAN16, TSPAN33,
TTLL4, TTN, TUT4, TXNDC16, UBR3, UBR5, UGT1A7, UQCRFS1, USH2A, USP25, VCL, VENTX, VEZT, WDR59, WDR93, WNT2, YWHAZ, ZBED4, ZC3H3, ZCCHC13, ZNF292, ZNF33A, ZNF37A, ZNF391, ZNF397,
ZNF418, ZNF419, ZNF451, ZNF518B, ZNF532, ZNF584, ZNF614, ZNF717, ZNF792, ZNF844, ZNF99, ZZEF1
